ANKMY2 (Homo sapiens): relations recorded in MSigDB transcription factor motif sets

ANKMY2 has its expression controlled by ELK1; LEF1; MAX; MEF2A; MTF1; MYC; PAX3; PAX4; PITX2; POU1F1; SMAD3; SP1; ZEB1.